complement activation, GZMK pathway
Homo sapiens, Gene Ontology annotations

Any process involved in the activation of any of the steps of the granzyme K pathway of the complement cascade which allows for the direct killing of microbes and the regulation of other immune processes.

Identifier: GO:0160257
Synonyms: complement activation, granzyme K pathway
Parent terms: is a complement activation; is a innate immune response
Aspect: biological process
Evidence codes: IDA direct assay; IEA electronic annotation; ISS sequence or structural similarity

Genes annotated directly (12):
- C3 (complement C3): involved in, IDA PMID:39914456
- C8B (complement C8 beta chain): involved in, IDA PMID:39914456; IEA
- C6 (complement C6): involved in, IDA PMID:39914456; IEA
- C5 (complement C5): involved in, IDA PMID:39914456
- C8A (complement C8 alpha chain): involved in, IDA PMID:39914456; IEA
- C4A (complement C4A (Chido/Rodgers blood group)): involved in, IDA PMID:39914456
- C2 (complement C2): involved in, IDA PMID:39914456
- C7 (complement C7): involved in, IDA PMID:39914456; IEA
- GZMK (granzyme K): involved in, IDA PMID:39814882; IDA PMID:39914456; IEA
- C9 (complement C9): involved in, IDA PMID:39914456; IEA
- C8G (complement C8 gamma chain): involved in, IDA PMID:39914456
- C4B (complement C4B (Chido/Rodgers blood group)): involved in, ISS
